locus ceruleus, right
Homo sapiens, Harmonizome dataset Allen Brain Atlas Adult Human Brain Tissue Gene Expression Profiles

Set type: tissue
Association: gene-tissue associations by differential expression of gene across tissues
Measurement: gene expression by microarray

High expression (1638):
PRDX3, ABRAXAS2, LSG1, BMPR2, RAB22A, DYNC1LI1, HUWE1, GPX5, REEP1, TMSB15B, UBE2NL, VSTM1, DDX10, TMEM97, RND3, PSMC6, HSD17B12, PPAT, KCNIP4, CDKN3, CDC42, P2RY1, ATP6V1D, MAOA, PTRH2,
CLPB, FLVCR1, SLC50A1, NAMPT, NXPH4, ADRA2A, PFDN4, ALK, TMIE, TXNRD1, JKAMP, DCBLD2, SLC7A4, RPAP3, AP3S2, CLTB, PARM1, CMAHP, TMEM169, PLD6, ABCD1, C1S, HSP90AA1, SH3BGRL2, CCNA1,
SLC18A2, MAP1LC3BP1, ZMAT3, GLRA2, FKBP15, PPM1K, IL21R, PTGES3, G6PC3, ERICH1, HCRTR1, FGF13, BEND4, RRAGC, CYB561, MTA3, TH, HSPA13, SLC6A15, BRF2, NDUFAF2, FAM91A1, NSDHL, GPR153, DBH,
ATP6V0E2-AS1, MSL3B, RAB9B, CRYZ, WFDC8, SHOC2, PSMD5, NIPA2, SEZ6, CHAC2, RALYL, MYO16, MRPS10, UFD1, ADK, UBR1, SSTR2, PNPLA8, LOC729603, RAMP3, USP5, GXYLT1, TMED8, KLHL12, CIB2,
EDA, SAMD5, CLCN6, CACUL1, RAB11A, PCYOX1, SLC9B2, HACD3, ATP7A, G3BP2, FAM174A, LAMTOR1, ADAM21, ABAT, UBE2V2, DUSP13B, ATF2, NEIL2, NIT2, KPNA6, SNX16, NT5DC2, VDAC3, SLC49A4, HMGCS1,
FARSB, GNAS, TMEM108, SMG8, UBXN8, DAP3, LARP1, FNDC3B, CENPE, HIF1A, LOC439951, RAB1A, TTC39A, OR6C76, EXOC2, EPS8, HSPA4, ST13P2, CMAS, LCE5A, ORC3, PIGP, RTL9, SPRYD7, SPIN2B,
ITIH1, GSK3B, NHLH2, PLCXD3, FAM133A, ZFP28, SNAPC5, PDZD11, PSMD9, RAB39B, ANXA2P3, AK4, MORF4L2, CCDC32, BLOC1S6, PDCD5, ARHGAP36, KRABD5, IFNAR1, BNIP3, PSMD13, DOK4, DCAF4, SLC31A1, OSTM1,
ZC3H12D, HSDL1, PSMD10, SNAP29, XPO6, LOC400750, TMTC3, PI3, LPCAT2, SLC2A6, VCP, CNIH1, ATL1, KIF4A, TM7SF2, STRAP, MPZL1, GNPDA1, GPX3, OAT, MRPS35, RIT1, PSMD14, ZDHHC6, YIPF5,
B3GNT2, TPM3P9, DSTN, RAB10, DBT, DNTTIP2, C15orf40, TDRKH, DPYS, RBM11, AGTPBP1, DSTNP3, SUGT1, CSNK1G3, TCEAL1, VPS35, DOK5, PITHD1, TRIM58, CHODL, SUSD1, KCTD20, PPP1R2B, WASHC2A, PSMA4,
ROBO1, PARN, STARD3NL, SMIM12, GTPBP10, CHEK1, LOC442517, KIF3A, HSP90AB1, P4HA2, DOLPP1, BRCC3, ACSL3, KNCN, GOLPH3L, COX6A2, UBFD1, TAF4B, MIMS1, PSMD8, TACR2, ATG12, CFAP119, GPR152, ACAT2,
LIG4, NALF2, CERT1, DRG2, PSMA2, LOC100287852, PLOD1, RABL3, DCUN1D4, QPRT, IFI27, DDA1, SKAP2, AKR1B1, SCUBE1, MRPS33, EAF1, FDPS, TMEM267, CHMP2B, ISY1, PTDSS1, NIPSNAP3B, USP9X, TCP1,
GTF2H3, CXCR3, ZC2HC1A, BLOC1S2, GTF2B, POM121C, CARS1, GCLM, TFB1M, TMEM255A, BPNT2, ARL1, MGAT2, MAP6, WDFY1, OR6C65, MAP1LC3B, DDX52, SLC2A3, PDZRN4, SALL3, TMEM126B, LDHA, SGSM1, PMFBP1,
SRP72, NANP, GPC3, INTS5, MRPL30, SLC41A2, RUSC1-AS1, NBDY, VAT1, LNPK, GCH1, ATP1B1, ASS1, MAMLD1, SCAPER, TEX15, STMP1, RBM18, NFE2, HMMR, SLC35G2, MAGEE1, MRGPRG-AS1, GABRE, SSB,
ANKRD27, DDC, PEG3, PKIA, SLC30A6, SSR4P1, LRFN5, MMUT, TPGS2, CHGB, MCUR1, PSMD1, ERO1A, PPP1R2, DMGDH, RCCD1, DLK1, OPTN, NOL3, BNIP1, RTCA, NANOS1, BTN2A3P, LOC100129361, SLC1A4,
INSIG1, KRTAP5-4, PSMC1, DAPK1, NOP56P2, VAPB, CACYBP, HSD17B7, TUBBP6, STMN2, PSMC1P4, NLN, AKIRIN1, DNAJA4, TKT, BORCS5, SAMD11, TUBB4B, DERL1, CAPZA1, EDN3, UBE2N, UCHL1, FLYWCH2, THRSP,
IDH1, GBA1, RAB6C, RPP40, UBE2Q2, MSMO1, GDF5, MPV17L2, NUDT15, CEPT1, LINC02249, ADH5, GDAP1, LNP1, C10orf88, MT2A, GNL2, PCBD1, RPS6KA2, CFAP20DC, RCAN1, RFK, RAB2B, SPRR2G, RUFY3,
PSMB2, RAB30, SNAPC1, GABRA3, MMAB, ELAVL4, SNX2, CDS2, FAM120AOS, YKT6, AAGAB, PCYT1A, NUDT7, SLC39A11, PCYOX1L, PTGER1, BAG2, TCTA, SCOC, CKAP4, RLIMP3, HTRA1, SLC10A4, RMDN1, MTERF1,
STRN3, SMARCAL1, WDR48, WNK3, DHRS2, COA8, CPEB1, RP9P, COX15, SCN9A, CTPS1, SCN7A, TBCA, RPS6KA6, NOPCHAP1, KCNJ4, GABRQ, ERI3, ARMCX1, SDAD1, TUBA1B, STX17-AS1, KCNG3, PYROXD1, LLPH,
TUBB2B, TCAF1, GPR139, MED31, TRPV2, BBS4, CYB5R1, DOCK11, COPB1, EPDR1, IKZF5, PDGFA, TXNL1, UBE2L3, DEMA1, FAF2, ALG14, SWT1, CDC27, ANKRD13C-DT, MRPL44, BAG4, CD55, LOC646050, YME1L1,
MT1M, AMIGO2, MYOD1, HUS1, BHMT2, LDHD, MAK16, SOX30, ANOS1, DNAJB9, SEC23A, LOC344382, PIPOX, OLFM2, EIF2AK2, GPC6, GLRX3, LGR5, ME2, FLJ30901, SGO2, PLEKHB2, ITGA3, PGAM1P8, KRTAP20-1,
TXN, GEN1, ARHGAP24, MPHOSPH6, DCUN1D5, LOC389842, XPO1, DENR, C22orf42, PBDC1, STX18, DYNC1I1, LYSMD2, FAH, CHPF2, ANXA7, ATP6V1B2, EEF1E1, CDC16, KPNB1, RTN3, RAB3GAP1, APBA1, ITGA4, GUCY1B1,
TPM3, EXOC5, UFM1, GFM1, IFIT5, MBOAT7, PHLDA1, KIF21A, SLC25A1, ABCB6, CHORDC1, TOLLIP, INSM2, CHP2, ARSK, SLC25A17, GARIN1B, MYO9A, UBE2T, DDX24, CD8A, SNRPCP2, ACTR6, SRP14, DNAAF9,
LOC342541, GCNT2, STX7, SOD1, ARPC3P3, FIG4, EIF1AY, PRR5, ALKBH5, OSTC, GRPR, PSMD2, AGPS, HSPA9, TTC1, VBP1, NPBWR1, ARPC5, PARVB, ME1, SYAP1, PLAA, CITED1, MECOM, SCML1,
CSNK1A1P1, FZD2, CBR4, MAPRE1, ARL8B, TRIP13, TGFB2, FBXO15, PIM2, MCFD2, UPRT, TTC9C, VPS4B, PCYT2, CD47, ACOT12, STRA6, DNAJC9, RBM34, HSPD1, LRRC40, CETN4P, CASD1, HSD17B10, ACBD3,
GALT, SCN3A, CCNQ, GPC5, TUBB7P, SULF1, MPPE1, MCMDC2, OCRL, PFKP, PHF8, NUDT10, ISCA1, BTN2A1, OR2L13, CRADD, CDK7, H4C9, CCT8, PGRMC1, MBLAC2, TUBB3, SDSL, LACTB, BIRC2,
MED10, NANS, GPR180, CASK, AKR1B10P1, FSCB, TMEM17, GDPD2, MRPL42P5, PHOX2A, GABRG2, NUDT21, TXLNG, ZNF319, DNAJB14, LOC100133211, NCAPG, DUSP22, FSD1L, DEGS1, ESYT1, VCL, TSPAN19, GFPT1, RBMS1,
MFSD11, PODNL1, TMEM35A, SRD5A1, BLVRB, GCAT, ZCCHC17, HMGB3P27, OSBPL10, TUBB, UQCC1, TRIM36, PAM, LRP11, ZNF480, COPS3, LOC339803, ACSL4, DCPH1, CRCP, TBL1Y, PRPF40B, CNTNAP2, TMEM87B, JPT1,
MAFG, MFSD1, SLC25A51P1, EIF3IP1, MLNR, ATP2C1, LOC727803, CHMP7, FAM177A1, IGSF1, HCFC1R1, AP3M1, TCEAL7, TPST1, USP14, TMEM248, BUB3, B4GALT7, TAL2, SFXN1, TEX26, TIMCCP1, LOC100289060, CALR, LOC729739,
PXDN, TMEM135, ARHGDIA, PF4V1, AP1M1, UCP2, WDR7, ZNF252P, STX12, AKR1C4, TMEM263, PLEKHA3, SLC30A9, RWDD2B, SLC17A5, MYO7A, GLB1, CDC25A, WASHC3, PRR13, AKR1C1, MLLT11, KYAT3, TFRC, LARP4,
RAB2A, DNAAF1, LRP8, NAP1L1, RTP5, WBP2, POLR3D, ZNF676, ZDHHC15, NUB1, CTR9, TCP11L1, DZIP3, STT3A, ERICH5, DNAJC8, TEN1, SENP8, KPNA4, INSYN2B, FDFT1, PALM3, CORO2A, RAB3B, OR10G3,
MET, TPRG1L, RNASEL, GLA, CABP2, OSTCP2, ST13P18, EIF4A1P4, KIAA1191, GPATCH2, MT1L, GYG2, APOOL, ZFP90, LOC730101, APOL6, CENPN, RNASEK, MAST2, POMP, CAPZA2, PRXL2B, INPP5F, TRAPPC6B, NUTF2,
WRN, CCND3, EVI5, LOC79160, NRAS, APOL4, CISD2, ARMCX2, THUMPD3, DYNAP, CSHL1, TATDN1, CCNC, LOC375196, RABAC1, TMED5, RAB39A, PAWR, ANKRD50, CISD3, RNPS1, ANKRD55, LOC393078, UCK2, HSD17B7P2,
ST13P1, ATP6V0B, LMX1B, CHRNA3, CPSF3, BCAS2, CCR7, PLEKHM3, LRRC8A, CSDE1, USP27X-DT, CFDP1, ABCE1, SMAD5-AS1, TXNDC9, JRKL, NUDT19, MT1E, CPAMD8, CHMP5, ADCY7, GPN1, ABCC1, EIF3I, ZEB1,
ZNF568, APLF, NAP1L4, FAM86C2P, CAST, XIAP, MSH3, SC5D, PDGFD, EPS15, CAPZB, ACTR10, LOC643997, GPR176, GK, DAAM1, PELO, SCPEP1, LOC402644, ACTR3C, GFER, LPCAT1, AFG3L2, EEA1, RSU1,
ZNF771, CT45A6, ARF4, LY9, ZNF470, PRLHR, PHYHIPL, SNX4, BCAT1, DPY30, KATNAL1, SMIM10L2B, SMARCA1, TMEM217, OTC, SMAD9, BIRC3, SHOX, EXOG, KCTD7, SLC40A1, MT1B, TCEAL4, KIF3C, COG5,
TMEM213, CCR10, MRPL13, PTS, ANAPC13, ZNRD2, CREB3, ARL2BP, CTXN2, PTP4A1, XPOT, SERAC1, PCED1B, TMEM192, PGAM4, RTBDN, PIBF1, GPR68, SORCS1, PSMD12, SEPTIN6, SPTLC1, FAM199X, RTCB, APOL1,
GYG1, SPAST, SRPRB, PHF11, HAUS2, C8orf33, PBX3, EXOC3-AS1, TOX2, BPGM, LSS, PNPO, ACOT7, PRR13P3, HSPA5, YIPF1, UMAD1, SHC1, CLCN3, SLC25A46, YWHAG, TERF2IP, APTX, CMPK1, ANKRD17,
TCEAL3, WDR36, MBOAT2, MSN, TOR1AIP2, C15orf62, ACTR1A, ZMYND12, SUGT1P1, SPATS2L, PRKAR2A, SPIN4, PGAP4, MTAP, ENPP1, BLZF1, AP1S2, PGAM1P5, ZC3HAV1, INTS12, VDR, P4HA1, ST13, POU3F3, EGFEM1P,
GOLGA2, TMEM14A, FGF7P6, CRBN, CELF6, CYP51A1, CMC1, GNG2, AZIN1, STX17, ARCN1, UQCC2, LINC00339, THAP8, PABPC1L2A, FBXO30, VASN, KRT71, SCAMP1, GPRC5D, FAM167A-AS1, POLR3B, PECR, DLAT, EPHB2,
CHRNA7, WBP11P1, RAVER1, IMPDH2, LASP1, ANXA2P1, CPA4, MAGED1, KRTAP4-1, PTCD2, ATP13A2, DEFB129, COQ4, EXOC1, FAM114A2, SERPINB9P1, PRPS1L1, RHEB, ASAP2, ARFGAP2, C18orf32, OSTCP1, ATP6V1G1, ZNF471, ATPSCKMT,
VWA5A, TRIM61, NWD2, BMPR1A, CBL, MAP1B, TSG101, DNAJC25, SLC29A4, MTTP, RD3, SUSD2, OPA1, S100A6, CC2D2B, CLTRN, COPB2, TXNDC17, IMPA1, SARAF, PAFAH1B1, ATXN7L3B, ADPGK, TMX3, CCT6A,
PPIAP26, RRAS2, SCFD2, MID2, CD58, BCO2, EMC1, SPR, TOR1A, ACTR2, VAMP2, SBDS, MT1X, PPIL1, LOC728392, LOC401777, MAGEL2, DHX40, POGLUT1, KCNA6, TMEM182, CKAP2, SLC5A12, TSC22D2, KLHDC10,
PON3, UTS2R, DNAJC6, FRMPD1, TRMT10A, PSME1, CASKIN1, IRAK1, LOC100049716, ZBTB11-AS1, INTS2, C19orf12, BPHL, CPEB3, JMJD4, WDR1, IMMT, SLC41A3, FGF7, PRR3, HIPK3, IFI27L2, MAPK1IP1L, C1orf52, ATMIN,
RIOK1, NIPSNAP3A, TMEM65, HS3ST5, LDOC1, MFSD6, JHY, TNPO1, UBE2A, STRA13, UTP11, VAV2, TCP1P3, EIF4G2, AQP11, CSGALNACT2, PRMT2, STAC, KLHDC8B, LIN28B, GTF2E1, FADS3, GPALPP1, TTPAL, SLC9A7,
FYTTD1, AK7, TAGLN2, ZSCAN2, MRPL1, MEIS2, CDC42EP5, TEX56P, YDJC, FAM43B, LDHC, SCG2, ANXA2, ZNF229, ELOVL4, NR4A3, LOC284072, EPB41L4A-AS2, ARPC1A, SEPHS2, TMEM181, SLC39A6, WHRN, RRP12, B3GALT6,
NR2F6, MTIF3, SAYSD1, PTGFR, CEP70, ERLEC1, SNX10, GLRX5, GOLGA3, RGS9, CDC45, RAN, NIPSNAP1, FADD, KISS1R, TATDN3, THNSL1, FBXO2, NDUFAF6, CD151, MT1G, COX11, PHKA1, C1D, ATP6V1E1,
LOC100286895, PSMB1, PCMT1, SBDSP1, ACOT9, FBXO6, ATP5PB, SLC7A14, PGAM1, HIF1AN, VPS8, MAGEB2, CAPRIN2, PARPBP, LOC100131785, RDH11, RNMT, FBXO33, SLC38A2, AK3, PTPN20, TM2D2, RGMB, THSD7B, KCTD10,
COL22A1, VIL1, ATP5F1EP2, FLOT2, UBE2S, FITM2, GNG10, NOCT, GALR3, GABRG3, PRRG4, CCDC127, SCN11A, TREX1, FOXA2, REXO2, SLC16A3, TP53BP1, DPYSL3, MIA3, IMPG1, CCDC187, TRIM23, TMCO1, RAB6A,
DMXL2, USP32, GSTP1, GK3, SIAE, CD274, CTIF, SKP1, VKORC1L1, NPEPPS, PHACTR2, RNF128, TMEM167A, TIMM8B, DACH2, WASHC2C, ZNF766, FST, CPEB2, QPCT, KIF2A, NAGK, FASTKD5, FAM74A1, GNAZ,
SETSIP, RAP1B, TMEM164, MAEA, AKAP6, UHMK1, SDK1, PTBP3, DPYD, CCDC126, NECAB2, AVL9, AZI2, PAQR7, ATF5, NCOA7, CTRB1, AHNAK2, LMNB2, PNMA8B, TBC1D19, TTTY13, SNCG, CCDC92, C7orf25,
POLR2L, UBE2B, ENOX2, SLC10A3, POLR3G, EPB41L4A, OSBP, GAPDH, ZNF558, ACTR3, PDE5A, CACNA2D2, DRD5, ZSCAN10, FGFR1, ATXN10, USP11, TMSB4Y, GOLGA2P11, TINCR, NPW, OR2AG2, ECE2, ACLY, ZNF735,
GRK6, KPNA2, XPO4, SLC25A3, TRUB1, BTN3A2, RNF14, WARS1, TMEM33, ITPRID1, PPP1R36, DHCR7, ETFRF1, SLC39A7, XRCC6, LARGE2, YWHAEP5, AFF2, GRPEL2, ZPR1, C1orf50, PFKFB4, HIGD1A, CRACD, JMJD1C-AS1,
MMAA, TBC1D5, CHURC1, PALS1, PCDH9, SERGEF, UBQLN1, GDI2, LOC100294033, CREBL2, TMEM150C, GRIP1, LOC100130746, C16orf82, CDV3, WEE1, GTPBP4, RIOK2, SERTM1, PTPRM, UTP14A, TXLNA, MTMR6, GRIN2D, FAM229B,
FKBP4, PI4K2A, LGALS8, VPS39, SLC7A3, PDLIM7, DNAJC13, SMARCE1, CSNK1A1L, MRPS25, GRB10, HSPE1P7, SPIB, RALA, HSPA4L, WNT11, SNRPB2, MARCHF3, TANGO2, APOL2, RAB3C, NDUFS5P7, PAPOLA, CLIP3, TCF25,
ACER3, APOBEC3F, TPPP3, G3BP1, TRMT112, TRAM1, XRCC5, NUCB1, C1DP3, PPIP5K2, BHLHE23, SUDS3, GSG1L, CXCL17, CCDC87, KRTAP5-9, BLOC1S5, DCAF13, SLC2A13, UBA2, KIAA1143, FABP5, CAPNS2, NFE2L1, PTPRJ,
COX17, PRAF2, FAM162A, CARTPT, SEMA6D, SMARCA5, UBE4A, PHYH, LOC154761, CNGB1, IRX4, PSKH2, ATP4B, BOD1, ELOVL5, PANK3, LOC388849, MARVELD3, COMP, TTLL9, ATP5MC3, MTMR9, PHF6, PSMB7, UQCC6,
BSCL2, LCP2, CDC37L1, LAMTOR3, C5orf22, MAPRE3, MMEL1, STAM2, ANO6, UBE3C, CENPL, PDCD10, ACBD5, ZFPM1, KCNK3, HSPB1, EPM2A, SFTPC, VAX2, RNF20, TCAF2, SYNRG, TMEM184C, PHLPP2, MARK1,
CCDC90B, EPS8L1, TARS2, ATPAF2, RAD17, CDC50A, INTS4, SUB1, EEF2KMT, TFE3, POLI, CENPH, PGK1, PALM2AKAP2, NAP1L5, LOC645166, TMEM14C, OR5T2, RBBP8, EHBP1, C1orf94, IMPG2, NT5C2, NRG1, SCRN1,
APH1B, NCBP2, RAD1, LPIN1, LOC401127, TUBB8, ZNF512, VANGL1, SNRPD3, M6PR, MASTL, CLIC2, OSCP1, SYNGR3, MTMR8, ZNF280A, DYNLRB1, CTH, SYNJ2BP, KRTAP5-AS1, SRP9, DCANP1, NRIP3, SNRPC, CYSTM1,
OR8B3, IGF2R, ANK2, SLC16A8, SPOCK3, GARS1, TAX1BP1, SIN3B, DNAJC5, TSPAN33, SMIM10L2A, HIBCH, CYP2A13, PEBP4, IKBIP, DYRK3, DNAJA3, SH3BGRL3, ORAI1, EXT1, CEP41, SGPP1, CWC15, POLE4, TMEM18,
EMC3, FABP5P3, TMEFF1, DRD2, BCKDHB, CNOT11, RAB3GAP2, SLX9P1, HMGB1P16, MYL6, SMC4, ZNF610, KIFBP, IGSF3, NLRC5, VEGFB, GPX4, AIDA, KYNU, SAXO6, POLR2A, SLC71A1, ARB2A, PODXL2, DIPK1A,
AEN, OLA1, CCNY, SLIRP, TXNL4A, SLC10A7, PRELID3A, SYT11, TOX4, SLC23A2, LRP1B, CHP1, RNF149, AP1G1, SLC6A4, DNAJA1, TMEM41A, PCNX1, RGS9BP, AVEN, LOC344967, NEDD4, SV2C, AKR1C3, ATP6V0D1,
CRAT, C5orf15, NEFL, TIMCC, ASL, TBC1D22A, PFDN2, LINC01548, LOC646517, EMB, PSMB4, VAMP4, ARMCX3, RRP7A, ASB1, HIGD2B, PSTK, PDE6H, PDIA3P1, ASCL1, SYNJ1, ASAP1, GLMP, COQ2, ANO5,
MPHOSPH10, HEATR5B, SLC43A2, LOC494141, LOC401480, DR1, KRABD4, CYB5R3, EIF3M, PSMC5, RSPO4, HMGB3P6, GET1, TRMT112P6, TMEM167B, LOC341378, LINC00205, RET, BEX1, TTLL8, PDCL, RALGPS2, NUFIP2, FUCA2, HEXA,
TP53RK, HMGCLL1, LUZP2, MANEA, VAT1L, OR6C74, VPS11, OARD1, RRP7BP, FRMD3, PFN2, SRBD1, COX6C, SURF4, EXTL2, FAF1, SEC22B, UBA6, SKIC3, LRRC3, DPH3P1, GAL, STARD4, SMIM29, PRXL2A,
HEY1, HK1, NBN, SEC31A, MAP1LC3A, CORO1C, SLC35F6, ADRA2C, DUT, MRPL45P2, ORMDL2, WDR77, CLPTM1L
